Organism: Danio rerio
Source: Alliance of Genome Resources disease annotations
Evidence codes: IEA electronic annotation

Associated genes (1):
- dna2 (DNA replication helicase/nuclease 2): implicated via orthology, IEA based on DNA2 (Hsa)

Disease: autosomal dominant progressive external ophthalmoplegia with mitochondrial DNA deletions 6
A chronic progressive external ophthalmoplegia characterized by muscle weakness, mainly affecting the lower limbs, external ophthalmoplegia, exercise intolerance and mtDNA deletions that has material basis in heterozygous mutation in the DNA2 gene on chromosome 10q21.3.
Identifier: DOID:0111519
Synonyms: DNA2-related mitochondrial DNA deletion syndrome; mitochondrial DNA deletion syndrome with limb-girdle weakness; mitochondrial DNA deletion syndrome with progressive myopathy; mtDNA deletion syndrome with limb-girdle weakness; mtDNA deletion syndrome with progressive myopathy; PEOA6
Parent terms: is a autosomal dominant disease; is a chronic progressive external ophthalmoplegia
